Organism: Homo sapiens
Source: DISEASES (Jensen lab), knowledge channel; confidence from 1 to 5

Genes annotated directly: confidence 5, MedlinePlus (6):
- ABCB7 (ATP binding cassette subfamily B member 7)
- COMT (catechol-O-methyltransferase)
- STAT3 (signal transducer and activator of transcription 3)
- TBX1 (T-box transcription factor 1)
- WAS (WASP actin nucleation promoting factor)
- ZNF341 (zinc finger protein 341)

Term: ICD10:D82
